# ID4 (inhibitor of DNA binding 4)

Organism: Homo sapiens
Source: GTRD 20.06
Method: at least one ChIP-seq meta-cluster of the factor in the promoter, -1000 to +100 bp from the transcription start site

Bound genes (3):
C1GALT1, PDE8A, PPFIA1
